Disease: hypocholesteremia
Species: Homo sapiens
Database: Rat Genome Database disease ontology annotations
Description: A disease of metabolism characterized by resence of abnormally low (hypo-) levels of cholesterol in the blood (-emia).
Identifier: DOID:0061212
Synonyms: hypocholesterolemia
Parent terms: is a Dyslipidemias
Evidence codes: IAGP association of genotype and phenotype; IMP mutant phenotype

Genes annotated directly (3):
- MTTP (microsomal triglyceride transfer protein): IAGP from ClinVar PMID:25741868
- PCSK9 (proprotein convertase subtilisin/kexin type 9): IAGP from ClinVar PMID:16554528; IAGP from ClinVar PMID:25741868
- UCP3 (uncoupling protein 3): IMP PMID:10935638
